CLDN3 (Homo sapiens): relations recorded in MSigDB transcription factor motif sets

CLDN3 has its expression controlled by E4F1; MYOD1; SP1; TCF3.